Organism: Homo sapiens
Source: Alliance of Genome Resources disease annotations
Evidence codes: IAGP association of genotype and phenotype

Associated genes (1):
- SLC13A1 (solute carrier family 13 member 1): implicated, IAGP

Disease: hyposulfatemia with skeletal dysplasia
An inherited metabolic disorder characterized by reduced plasma sulfate levels, increased urinary sulfate excretion, and skeletal dysplasia, including proportionate short stature, epiphyseal abnormalities and metaphyseal flaring, and vertebral irregularities with kyphosis, lordosis, or scoliosis that has material basis in homozygous or compound heterozygous mutation in the SLC13A gene on chromosome 7q31.
Identifier: DOID:0070795
Synonyms: HSSD
Parent terms: is a autosomal recessive disease; is a spondyloepimetaphyseal dysplasia; is a inherited metabolic disorder
